microRNA set: malate metabolic process (GO:0006108)
Species: Homo sapiens
Database: miEAA, GO Annotations indirect mature

microRNAs (39):
- hsa-miR-1228-3p
- hsa-miR-1251-3p
- hsa-miR-1301-3p
- hsa-miR-1322
- hsa-miR-15b-5p
- hsa-miR-186-5p
- hsa-miR-193a-3p
- hsa-miR-193b-3p
- hsa-miR-194-5p
- hsa-miR-205-5p
- hsa-miR-222-3p
- hsa-miR-26b-5p
- hsa-miR-27b-3p
- hsa-miR-30a-5p
- hsa-miR-320a-3p
- hsa-miR-337-5p
- hsa-miR-34a-5p
- hsa-miR-425-3p
- hsa-miR-4297
- hsa-miR-4477b
- hsa-miR-4490
- hsa-miR-4496
- hsa-miR-455-3p
- hsa-miR-4738-3p
- hsa-miR-4793-3p
- hsa-miR-484
- hsa-miR-508-5p
- hsa-miR-5190
- hsa-miR-532-5p
- hsa-miR-5581-5p
- hsa-miR-615-3p
- hsa-miR-6499-3p
- hsa-miR-651-3p
- hsa-miR-6512-3p
- hsa-miR-6516-5p
- hsa-miR-6720-5p
- hsa-miR-766-3p
- hsa-miR-7703
- hsa-miR-92a-3p
